# PEX10

Organism: Homo sapiens
Source: miEAA, NPInter mature

microRNAs (22):
hsa-miR-1321 hsa-miR-138-1-3p hsa-miR-142-3p hsa-miR-149-3p hsa-miR-183-3p hsa-miR-185-3p hsa-miR-2110 hsa-miR-22-3p hsa-miR-24-1-5p hsa-miR-24-2-5p hsa-miR-26a-1-3p hsa-miR-26a-2-3p hsa-miR-302b-3p hsa-miR-302c-3p hsa-miR-3176 hsa-miR-3202 hsa-miR-338-3p hsa-miR-4271 hsa-miR-4293 hsa-miR-576-3p hsa-miR-584-5p hsa-miR-670-5p
